# THIETHYLPERAZINE

Organism: Homo sapiens
Source: Probes & Drugs

Targets (28):
- ADORA3 (adenosine A3 receptor): biochemical pActivity 5.18
- ADRA1A (adrenoceptor alpha 1A): cellular pActivity 5.2
- ADRA2A (adrenoceptor alpha 2A): biochemical pActivity 6.68
- ADRA2C (adrenoceptor alpha 2C): biochemical pActivity 5.66
- CHRM1 (cholinergic receptor muscarinic 1): biochemical pActivity 4.8; cellular pActivity 4.54
- CHRM2 (cholinergic receptor muscarinic 2): biochemical pActivity 5.65
- DRD1 (dopamine receptor D1): biochemical pActivity 8.1
- DRD2 (dopamine receptor D2): antagonist; biochemical pActivity 7.0; drug target
- DRD3 (dopamine receptor D3): biochemical pActivity 8.51
- GFER (growth factor, augmenter of liver regeneration): biochemical pActivity 5.96
- HRH1 (histamine receptor H1): biochemical pActivity 6.77
- HRH3 (histamine receptor H3): biochemical pActivity 4.88
- HTR1A (5-hydroxytryptamine receptor 1A): biochemical pActivity 6.35
- HTR2A (5-hydroxytryptamine receptor 2A): cellular pActivity 5.8
- KCNH2 (potassium voltage-gated channel subfamily H member 2): biochemical pActivity 5.92
- MC3R (melanocortin 3 receptor): biochemical pActivity 4.75
- NR1I2 (nuclear receptor subfamily 1 group I member 2): biochemical pActivity 4.58
- OPRM1 (opioid receptor mu 1): biochemical pActivity 5.57
- PDE4D (phosphodiesterase 4D): biochemical pActivity 4.8
- PDR5: biochemical pActivity 5.64
- PGR (progesterone receptor): biochemical pActivity 4.61
- PTGS1 (prostaglandin-endoperoxide synthase 1): biochemical pActivity 4.58
- RAD52 (RAD52 DNA repair protein): biochemical pActivity 4.83
- SLC6A2 (solute carrier family 6 member 2): biochemical pActivity 5.4
- SLC6A3 (solute carrier family 6 member 3): biochemical pActivity 5.12
- SLC6A4 (solute carrier family 6 member 4): biochemical pActivity 5.31
- TBXA2R (thromboxane A2 receptor): cellular pActivity 5.4
- TIMM10 (translocase of inner mitochondrial membrane 10): biochemical pActivity 4.6
